MDGA1 (Homo sapiens): relations recorded in curated interaction databases

MDGA1 interacts with CDK5 (BioGRID) [PMID 33961781]; LNX2 (BioGRID) [PMID 22889411]; NLGN2 (BioGRID) [PMID 23248271].